# PMC3102637-1471-2105-12-99-S2.XLSX-11 Sigpathways In AA P 0 001-Unnamed 69 TEAD1

Organism: Homo sapiens
Source: Enrichr library Rummagene transcription factors
Set type: gene sets mined from supplementary tables of open-access papers
Resource: https://rummagene.com/

Genes (10):
- CACNG1 (calcium voltage-gated channel auxiliary subunit gamma 1)
- CAMK4 (calcium/calmodulin dependent protein kinase IV)
- ITGA6 (integrin subunit alpha 6)
- NCK1 (NCK adaptor protein 1)
- ITPR3 (inositol 1,4,5-trisphosphate receptor type 3)
- CALM3 (calmodulin 3)
- PLCB2 (phospholipase C beta 2)
- PRKCA (protein kinase C alpha)
- PLA2G6 (phospholipase A2 group VI)
- EDNRB (endothelin receptor type B)

Study: PMC3102637
